Organism: Homo sapiens
Source: Gene Ontology annotations
Aspect: biological process
Evidence codes: IBA biological aspect of ancestor; IDA direct assay; IEA electronic annotation; ISS sequence or structural similarity; NAS non-traceable author statement; TAS traceable author statement

Genes annotated directly (14):
- ACOT1: involved in, IDA PMID:16940157; IEA; IBA
- ACOT12: involved in, ISS
- ACOT2: involved in, IDA PMID:10944470; IDA PMID:16940157; IEA; IBA
- ACOT4: involved in, IDA PMID:16940157; TAS; IEA
- ACOT6: involved in, IEA; IBA
- ACOT8: involved in, IDA PMID:9153233; IDA PMID:9299485; TAS; IEA; 1 more
- ACOT9: involved in, ISS; IBA
- ACSF2: involved in, TAS
- ACSL6: involved in, NAS PMID:10548543
- BAAT (bile acid-CoA:amino acid N-acyltransferase): involved in, IDA PMID:12810727; IEA; IBA
- GLYAT (glycine-N-acyltransferase): involved in, TAS PMID:7802672
- GPAT4 (glycerol-3-phosphate acyltransferase 4): involved in, IDA PMID:18238778
- MLYCD (malonyl-CoA decarboxylase): involved in, TAS; IEA
- OXSM (3-oxoacyl-ACP synthase, mitochondrial): involved in, IDA PMID:15668256

Genes annotated directly: involved in, IBA (10):
ACSM4, LOC344967, ACSM2B, ACSM2A, ACSM5, ACSM6, ACSM1, ACOT7, ACSM3, ACOT11

Genes annotated directly: involved in, IEA (4):
- ACACA (acetyl-CoA carboxylase alpha)
- ACACB (acetyl-CoA carboxylase beta)
- ACLY (ATP citrate lyase)
- GCDH (glutaryl-CoA dehydrogenase)

Further genes annotated to more specific terms (63):
- ACAT1 (acetyl-CoA acetyltransferase 1)
- ACSBG1
- ACSBG2
- ACSF3
- ACSL1
- ACSL3
- ACSL4
- ACSL5
- ACSS1
- ACSS2
- BCKDHA (branched chain keto acid dehydrogenase E1 subunit alpha)
- BCKDHB (branched chain keto acid dehydrogenase E1 subunit beta)
- CBR4 (carbonyl reductase 4)
- DBT (dihydrolipoamide branched chain transacylase E2)
- DGAT1 (diacylglycerol O-acyltransferase 1)
- DGAT2 (diacylglycerol O-acyltransferase 2)
- DIP2A (DIP2 acetate--CoA ligase A)
- DLAT (dihydrolipoamide S-acetyltransferase)
- DLD (dihydrolipoamide dehydrogenase)
- DLST (dihydrolipoamide S-succinyltransferase)
- ELOVL1 (ELOVL fatty acid elongase 1)
- ELOVL2 (ELOVL fatty acid elongase 2)
- ELOVL3 (ELOVL fatty acid elongase 3)
- ELOVL4 (ELOVL fatty acid elongase 4)
- ELOVL5 (ELOVL fatty acid elongase 5)
- ELOVL6 (ELOVL fatty acid elongase 6)
- ELOVL7 (ELOVL fatty acid elongase 7)
- FAR1
- FAR2
- FASN (fatty acid synthase)
- FITM2 (fat storage inducing transmembrane protein 2)
- HACD1 (3-hydroxyacyl-CoA dehydratase 1)
- HACD2 (3-hydroxyacyl-CoA dehydratase 2)
- HMGCR (3-hydroxy-3-methylglutaryl-CoA reductase)
- HMGCS1 (3-hydroxy-3-methylglutaryl-CoA synthase 1)
- HMGCS2 (3-hydroxy-3-methylglutaryl-CoA synthase 2)
- HSD17B12 (hydroxysteroid 17-beta dehydrogenase 12)
- HSD17B4 (hydroxysteroid 17-beta dehydrogenase 4)
- HTD2 (hydroxyacyl-thioester dehydratase type 2)
- MCEE (methylmalonyl-CoA epimerase)
- MMUT (methylmalonyl-CoA mutase)
- MVD (mevalonate diphosphate decarboxylase)
- MVK (mevalonate kinase)
- NME1 (NME/NM23 nucleoside diphosphate kinase 1)
- NUDT19 (nudix hydrolase 19)
- NUDT7 (nudix hydrolase 7)
- NUDT8 (nudix hydrolase 8)
- OGDH (oxoglutarate dehydrogenase)
- PCCA (propionyl-CoA carboxylase subunit alpha)
- PDHA1 (pyruvate dehydrogenase E1 subunit alpha 1)
- PDHA2 (pyruvate dehydrogenase E1 subunit alpha 2)
- PDHB (pyruvate dehydrogenase E1 subunit beta)
- PDHX (pyruvate dehydrogenase complex component X)
- PMVK (phosphomevalonate kinase)
- PPCS (phosphopantothenoylcysteine synthetase)
- PPT1 (palmitoyl-protein thioesterase 1)
- PPT2 (palmitoyl-protein thioesterase 2)
- SLC27A2 (solute carrier family 27 member 2)
- SUCLA2 (succinate-CoA ligase ADP-forming subunit beta)
- SUCLG1 (succinate-CoA ligase GDP/ADP-forming subunit alpha)
- SUCLG2 (succinate-CoA ligase GDP-forming subunit beta)
- TECR (trans-2,3-enoyl-CoA reductase)
- THEM5 (thioesterase superfamily member 5)

GO term: acyl-CoA metabolic process
The chemical reactions and pathways involving acyl-CoA, any derivative of coenzyme A in which the sulfhydryl group is in thiolester linkage with an acyl group.
Identifier: GO:0006637
Synonyms: acyl-CoA metabolism
Parent terms: is a nucleoside phosphate metabolic process; is a sulfur compound metabolic process; is a purine-containing compound metabolic process
Child terms with annotated genes: acetyl-CoA metabolic process (26); succinyl-CoA metabolic process (13); fatty-acyl-CoA metabolic process (45); L-methylmalonyl-CoA metabolic process (1); acyl-CoA biosynthetic process (46); benzoyl-CoA metabolic process (1); malonyl-CoA metabolic process (7)
